Organism: Homo sapiens
Source: Gene Ontology annotations
Aspect: biological process
Evidence codes: IDA direct assay; IEA electronic annotation; IMP mutant phenotype; ISS sequence or structural similarity

Genes annotated directly (9):
- EMILIN2 (elastin microfibril interfacer 2): involved in, IDA PMID:17988845
- HAVCR2 (hepatitis A virus cellular receptor 2): involved in, IEA
- NLRP10 (NLR family pyrin domain containing 10): involved in, IMP PMID:28766990
- EMILIN1 (elastin microfibril interfacer 1): involved in, IDA PMID:17988845
- DUOX1 (dual oxidase 1): involved in, IDA PMID:19386603
- GRN (granulin precursor): involved in, ISS; IEA
- CYBA (cytochrome b-245 alpha chain): involved in, IDA PMID:22423966
- SIGLEC16 (sialic acid binding Ig like lectin 16 (gene/pseudogene)): involved in, IDA PMID:28100677
- MMRN2 (multimerin 2): involved in, IEA

Complexes and other annotated entities (1):
- EMILIN1 (elastin microfibril interfacer 1): involved in, IDA PMID:17988845

Further genes annotated to more specific terms (2):
PGC, KLK3

GO term: positive regulation of defense response to bacterium
Any process that activates or increases the frequency, rate or extent of defense response to bacterium.
Identifier: GO:1900426
Synonyms: activation of defence response to bacteria; activation of defence response to bacterium; activation of defense response to bacteria; positive regulation of defence response to bacteria; positive regulation of defence response to bacterium; positive regulation of defense response to bacteria
Parent terms: is a positive regulation of response to biotic stimulus; is a positive regulation of defense response; is a positive regulation of response to external stimulus; is a regulation of defense response to bacterium
Regulates: positively regulates defense response to bacterium
Child terms with annotated genes: positive regulation of antibacterial peptide production (2)
